Organism: Caenorhabditis elegans
Source: WormBase development annotations

Genes expressed at this stage: WBPaper00040986 (110):
alr-1, aptf-4, attf-2, attf-4, B0310.2, C25D7.10, C50F7.5, cdc-5L, ceh-16, ceh-21, ceh-27, ceh-36, ceh-41, ceh-43, ceh-6, cep-1, cnd-1, cwn-1, dhhc-10, die-1, dpl-1, dpy-31, dsl-1, eef-1A.1, egl-27,
egl-5, elt-1, elt-2, elt-6, end-1, eor-1, F16B12.6, F21D5.9, fkh-4, gadr-1, glp-1, his-72, hlh-1, hlh-16, hlh-26, hlh-3, hmg-1.2, hmg-11, hnd-1, hsp-3, irx-1, isw-1, lin-1, lin-11, lin-13,
lin-26, lin-32, lin-39, lir-2, lsy-27, mab-5, madf-10, mel-28, mep-1, mir-57, mml-1, moe-3, myrf-2, nfyb-1, nhr-171, nhr-2, nhr-23, nhr-25, nhr-49, nhr-57, nhr-67, nhr-68, nhr-69, nhr-79, nob-1,
pal-1, pax-3, pbrm-1, pes-1, pgp-2, pgp-3, pha-4, pros-1, R144.3, rbm-26, ref-1, ref-2, saeg-2, sdc-2, sdz-28, sdz-38, sea-1, skr-8, sma-9, sup-37, swsn-7, T22C8.3, tbx-11, tbx-35, tbx-38,
tbx-8, tbx-9, tlp-1, tps-2, ttx-3, unc-130, vab-7, zip-8, zip-9, ZK185.1

Life stage: 190 min post first-cleavage Ce
The time period encompassing the 190th minute post first cleavage at 20 Centigrade with respect to Sulston's lineage tree.
Identifier: WBls:0000301
Parent terms: is a occurrent; is a C. elegans life stage occurring during gastrulation; part of gastrulating embryo Ce
